scopolamine
Homo sapiens, DrugCentral

Targets (5):
- CHRM1 (cholinergic receptor muscarinic 1): antagonist; mechanism of action; pKi 9; gpcr
- CHRM2 (cholinergic receptor muscarinic 2): pKi 8.86; gpcr
- CHRM3 (cholinergic receptor muscarinic 3): pKi 9.4; gpcr
- CHRM4 (cholinergic receptor muscarinic 4): pKi 9.37; gpcr
- CHRM5 (cholinergic receptor muscarinic 5): pKi 7.75; gpcr
